Organism: Homo sapiens
Source: ChEA3 tissue library, prostate
Content: genes co-expressed with the factor in samples of this tissue

Co-expressed genes (300):
WFDC1, DENND2B, TRIM56, KCNMB1, GTF2IRD2B, RBPMS, ACACB, CSRP1, PCSK7, MECOM, AOPEP, SYNE1, MEIS1, MYO1F, CACNA1C, TNS1, GPRASP1, ITIH5, STARD9, SHROOM4, SBK1, TPM1, TRANK1, SLC27A1, SETBP1,
SVIL, PPP1R12B, CCDC13, IRAG1, VSTM4, KANK1, GTF2IRD2, RILPL2, ACAP1, EZH1, CLIP3, POLR2J3, TAGLN, ALDH1A2, HIC1, MPPED2, BOC, PHLDB1, TTLL3, COL27A1, ACTA2, COL4A3, NFASC, TPCN2, PIEZO2,
C2CD3, TNRC6C, PBX1, WTIP, CHST12, LARGE1, ZNF814, ZNF532, TCF4, TRIM38, CGNL1, MYOCD, AP000347.2, PRKCB, SMG6, FBLN1, GSTM2, MAML2, CRISPLD2, CFLAR, LRCH3, MYO15B, CALD1, MAGI2, SORBS1,
ADCY4, NHSL2, MYLK, ACOT11, STAT6, ZNF423, MYH11, ADCY5, KSR1, PEAK1, RUNX1T1, PARVA, SYNPO2, ENOSF1, BAZ2B, ECHDC2, LDLRAD4, KANSL3, FOXN3, EMP2, KDM5D, ITGA1, COL14A1, NLRP1, DACT1,
AC010970.2, TNRC6A, ITGA11, ALDH2, SLC8A1, CNN1, LDB3, ELN, CIITA, FRMD4A, PYGM, TIMP3, NRIP2, TSHZ2, BNC2, APOL4, CARINH, ADAM33, FOS, CRTC3, GOLGA8N, C15orf40, NPIPB4, ZBTB4, ACTG2,
MASP1, TACC2, LIMS2, ALPK1, CRY2, ADGRA2, TMEM106A, JAM2, ESR1, RBMS3, C1S, AKAP13, AKNA, BCAS3, HIF3A, SORBS2, PARP6, ARID1B, CREBBP, RREB1, PIGL, PODN, KCNK6, SYTL4, LRRC37A3,
DAAM2, IQCN, WNT5B, XAF1, ZNF445, LAMA4, NPIPB5, THSD4, SMTN, LCAT, UBAP1L, GSN, FMNL3, SNED1, CHD9, PPP1R13B, ZNF875, MATN2, SLC22A20P, TNS2, EGR1, FILIP1L, ZNF483, REV3L, RASL12,
NUTM2G, PALLD, GSDMB, ABCA8, KLRD1, DIPK2B, TMEM63A, MAPK10, TCF21, ATXN3, PRDM11, CSPG4P12, SPEG, HLA-V, PLEKHA5, CRACR2A, ATXN1, ARMCX4, ACSF3, ZNF333, PLXDC1, PDGFRB, NUTM2D, VPS53, MAP1A,
CERS5, ZBTB20, ACCS, PGM5, LTBP3, AHI1, DMD, METTL21A, MSRB3, CBX7, SMG1P7, ASB2, RP11-10O17.1, NKD1, KIAA1755, DPY19L2P2, TSHZ3, GGA2, SLC35E3, CCDC80, ANKRD36, MLYCD, SSBP2, NRDE2, NTRK3,
MTRFR, SCAND2P, PKNOX2, AUTS2, N4BP2L1, LRRC37A2, COL16A1, FLRT2, ADCY2, IL10RA, PHYKPL, MYO9A, COL4A4, FAIM2, PLIN4, INSR, FOSB, MECP2, GALNT16, FGFR1, PTGIS, PCDH10, KANK2, RABGAP1L, BCAS1,
EPB41L4A, LSAMP, CD93, A2M, ZEB2, NR4A1, ERVW-1, RGS12, KCNJ5, SNRNP70, FBLN5, CDRT4, FAM153B, ATXN2, PGR, GABBR1, ARHGEF17, CCDC125, TCF7, MACF1, LPP, ROR2, RP11-308D16.2, TPM2, DNHD1,
GABRE, P2RX1, BCL2, TTC7B, ZNF506, L3MBTL1, EHBP1L1, ANGPTL2, ZNF471, SYNE3, ELMO1, PNISR, ADD1, FLI1, KLF8, ERC1, GARNL3, SMAD2, CEP68, LHFPL6, TACC1, OGN, FARP1, CLMN, RAPGEF3

Transcription factor: MEIS2 (Meis homeobox 2)
